46,XY sex reversal 10
Mus musculus, Alliance of Genome Resources disease annotations

A 46 XY sex reversal characterized by an XY karyotype, phenotypically female genitalia and failure to develop secondary sexual characteristics at puberty including menstruation that has material basis in heterozygous deletion of a region upstream of the SOX9 gene on chromosome 17q24.

Identifier: DOID:0111775
Synonyms: chromosome 17q24 deletion syndrome; SRXY10
Parent terms: is a autosomal dominant disease; is a chromosomal deletion syndrome; is a 46,XY complete gonadal dysgenesis
Evidence codes: IEA electronic annotation

Associated genes (1):
- Sox9 (SRY (sex determining region Y)-box 9): implicated via orthology, IEA based on SOX9 (Hsa)
